# Prothylakoid

Organism: Homo sapiens
Source: Harmonizome dataset COMPARTMENTS Text-mining Protein Localization Evidence Scores 2025
Set type: cellular component
Association: protein-cellular component associations from automated text-mining of biomedical literature
Measurement: association by text-mining

Underdeveloped thylakoids found in etioplasts, lacking competent photosynthetic membranes. Rapidly develop into mature thylakoids in the presence of light. (Gene Ontology, GO_0042649)

Genes (83):
PIF1 DET1 PRH1 PRH2 DDB1 TRNT1 YME1L1 NUDT4 PCDHGA5 CRY2 CRY1 CLPP GLIS3 HSPA6 MED8 PFDN2 FUS PTPRE PCDHB16 ACKR4 EML1 FDX2 GNAI1 PRPS1L1 PCDHB11
GPLD1 ARFIP2 MED15 HMGCR PSMD7 CBY1 SAR1A RTN1 CTRL PSMD11 RASD1 GGH FBF1 SRP54 EMP1 CCRL2 UGP2 HSP90AB1 ACO1 ATP6V0A1 SLC38A5 MAU2 ZIC1 PREB H1-2
TRIM31 GGPS1 SCO2 SLC38A3 SAMM50 CUL4B PSMD14 BFSP2 AASDH REEP5 TKT ENPP1 PRDX5 HAO1 FUT2 HBS1L LGALS1 RTN4 ERCC2 CUL4A CYP24A1 PYGL PYGM PYGB GOLPH3
DNM1L ATP5IF1 MDH2 DLL3 MYB PLA2G2A GRN IMMT

Link: http://amigo.geneontology.org/amigo/term/GO:0042649
